Organism: Homo sapiens
Source: ChEA3 tissue library, pancreas
Content: genes co-expressed with the factor in samples of this tissue

Co-expressed genes (300):
SLC5A11, SLC2A7, SHBG, SPAG5, MSH2, GLUD1, SORD, UNG, DGAT2, SLC10A4, HASPIN, TMPO, DLX4, CIB2, UNC5C, STOX1, RAD54L, CCNE1, APOM, CDC25A, GJC1, MCM2, RYK, CBX2, BUB1B,
ODC1, PSRC1, SLC35G1, CBS, CDC7, EPOP, BUB1, SBK3, KIF11, CHEK1, PHF6, LIG3, SAE1, ECT2, MSH6, TTK, KIF2C, TPX2, GINS1, ADAM11, ETV5, DLX2, ZNF887P, APOC1, CENPO,
DLGAP5, ERCC6L, GAS2L3, SMIM45, CBX3, NONO, ALYREF, TYMS, MELK, TGIF2, PLK4, FABP1, NEUROG3, NSD2, TOPBP1, APOA2, CENPI, ARHGAP11A, APOA4, E2F5, C1QL4, PRRT4, ORC1, DLAT, KIFC1,
CDCA5, BEND3, ARHGAP19, NEU3, GAREM2, RACGAP1, RBBP4, ELAVL1, BIRC5, ANLN, CKAP5, PGAM5, APOB, CCNA2, DNMT3B, CENPV, PHF13, AHSG, KIF4A, LMNB2, DEPDC1, CBX1, GDF1, NEMP1, E2F3,
LMNB1, PPP2R5D, CDK2, PARD6G, RUMY1, CABYR, LRRC46, CLDN19, CDC20, RUMY4, COL26A1, LRFN1, SLC35F2, KIF24, PLK1, NLN, DNA2, GCNT2, CCT3, EIF4G1, SLC7A10, NDC1, SCML2, LIN28B, ULBP3,
NCAPH, CDCA8, DTL, CCT4, APOC3, FGA, SLC47A1, SOAT2, ALX4, VAX1, LRPPRC, ERLIN1, RCC1L, CIP2A, KLHL4, LHFPL3, HJURP, RBM24, SERPINA7, PRTG, HNRNPLP2, SEMA3D, U2AF2, MCM7, SENP3,
ATP11C, RUMY2, TMEM123, HMGB3, PGAM1, UHRF1, TMEM221, SGO2, XPO1, NUP43, IGF2BP2, HMGA2, SLC22A6, GRHPR, RAD54B, BCL2L12, CKAP2, FMNL2, HNRNPF, SKIDA1, CENPH, CDCA7, HSPA4, SRSF1, SMS,
KIF23, CCNF, CSPG5, ANAPC1, SERPINC1, ATP5MF-PTCD1, CEP55, NHLRC4, GNPDA1, MCM3, FAM151A, CRIPTOP7, SKA1, VIM, CTPS1, RP11-496I2.5, PRC1, TEX19, OPRL1, CCNJL, PGA4, STIP1, TUBB4A, SLC16A2, CENPA,
ZWILCH, SLC22A7, CSNK2A1, KPNB1, WRAP53, HDAC2, ELMOD1, FAM53C, BRME1, ESPL1, B4GALNT1, GBX2, EIF3B, FBXO5, KIF22, FBXO17, NXPH2, DDIAS, BLM, RNF26, SH2D5, SSR4P1, TRIP13, PRIM2, HMX2,
RCC2, ZNF878, SFXN1, RFWD3, NADK2, APOA1, ELOVL2, NCAPG, BIN1, EGFLAM, CCNJ, STIL, RP11-80H5.5, NF2, TMEM215, NTN3, STK26, SLC25A1P5, NUSAP1, PMS1, DSCC1, SLC16A1, SPACDR, CACHD1, DKKL1,
H2AX, ACOX2, LRRC40, AHCY, USP28, UGT2B11, NCAPG2, ATP8B3, NUP155, OR4E1, XPO5, PFAS, TMEM207, CABLES2, ABCC6P1, RAB28P5, CTSV, XXYLT1, FLVCR2, FNDC8, MCM4, DUXAP8, CDK16, MGAT5B, RRM2,
EARS2, FGD1, ZNF695, NCAPD3, FIGNL1, SMLR1, UBE2S, ARMC12, HELLS, RBBP9, PARPBP, DNAAF5, MTA2, NFE2L3, G2E3, GGH, KIF18A, RP11-304C16.2, KREMEN2, CA7, MERTK, CCT6A, KDM1A, MCTS2, TSSK5P

Transcription factor: ARID3C (AT-rich interaction domain 3C)
